# NFATC2 (nuclear factor of activated T cells 2)

Organism: Homo sapiens
Source: ChIP-Atlas target genes
Method: ChIP-seq peaks within 1 kb of the transcription start site, averaged over public experiments; at most 1,000 genes are listed

Genes ranked by mean peak score (999):
PPAN-P2RY11, PPAN, SH2D2A, NTRK1, SMG6, NFKBID, SLC1A5, AFTPH, HEATR6, HIVEP2, ATP2B1, ZNF831, DCPS, OTUD7B, GALM, TRIM5, TXLNB, CD55, LY96, SKA2, PRR11, RAD51AP1, FERRY3, SUN1, CHCHD5,
LCK, THBS4, MTX3, LAX1, DDX50, MAP2K3, RARG, ELF1, TAGAP, ORAI1, ZNF771, TTC33, PRXL2A, TNFSF14, NGDN, MAN1A1, GPR171, POU2AF1, VSIR, PAXBP1, SH2B3, NEU1, GTPBP4, DUSP7, RHOG,
GSK3B, SNRPD2, QPCTL, PAK1IP1, C6orf52, S100A4, ITPKB, ZNF432, SNX5, MGME1, TMEM64, MAP7D3, C10orf105, DMWD, SLC11A2, DENND5A, ZFP36L1, U2AF2, GADD45A, SMIM12, POU2F2, UMAD1, YARS1, S100PBP, MYO1D,
PSMA1, RCAN1, QTMAN, ZAP70, AHI1, HINT2, BACH1, ATP6V1B2, MYG1, AMZ2, RBKS, BABAM2, STARD4, ANAPC10, ABCE1, MTRNR2L2, PDLIM2, ZBTB5, ARHGAP9, SLA, SRGN, TRPC4AP, SPDL1, FRMD4A, ARHGEF2,
EEA1, EPHX2, CRY1, ZSCAN21, CCDC91, TMBIM1, BLTP3B, RPS6KB2, MTRNR2L8, LPAR5, MDM2, SUPT3H, SLC30A5, WASF2, GGPS1, ARID4B, HNRNPH1, EP400, GEM, ARHGAP31, EEF1E1, COA6, RPL6, PTPN11, BCL10,
MAD2L1BP, GHITM, NAAA, SLC25A19, TNIP3, NFATC1, CHST11, C2orf42, HAX1, MRPL1, UCKL1, BMF, GSKIP, ATG2B, VPS26B, NCAPD3, DIXDC1, POLD4, SPPL2A, CYP2R1, TCAF2, EED, PRNP, ANP32E, CYTH4,
ZNF263, CALM3, CST7, TNF, SOX30, C5orf52, CAST, TYSND1, IFRD1, PAN3, INPP5B, H3-3B, SP140, SP110, BTG2, VASP, WBP1L, VPS8, SMG9, FUNDC2, IKZF3, TOR1AIP2, OSBPL8, YES1, MCL1,
TANGO6, STXBP5, TMEM71, PTPN22, ACTR6, ATP6V1G3, EVI2A, ATXN2L, ADAR, SLC7A5, SH2D1A, DARS2, CENPL, IER3, UBE2B, CDKL3, PPM1B, SMAD1, UXS1, CD109, H3C15, H3C14, ZNHIT3, VPS45, CTSC,
CRELD1, LTN1, EVI2B, OSBPL3, CREB3L2, USP35, KCTD21, MKRN2OS, GPANK1, CSNK2B, H2BC11, H2AC11, ARID5A, ANKRD40, USP48, ERAP2, PC, CSNK1G3, RHOT1, NR4A2, NFKB2, ATP13A3, FOXN2, ST7L, SCML4,
CASP10, METTL25B, ISG20L2, LAG3, ALDOA, FOCAD, SLC35B3, SDCBP, SLF1, KIAA0825, SHOC2, BBIP1, DDX3Y, STIL, TGIF1, PGAM1, SH3BGRL3, DDB2, ZNF304, DEMA1, MAPRE2, CYP4F11, DEK, TTF2, DLEC1,
ASCL2, BIRC3, ATXN7, KRR1, FASLG, SNX9, YEATS2, RNF103-CHMP3, RMND5A, CEBPZ, RIPOR2, CD200, C1orf74, HIBADH, MAST4, CDK16, ITPKC, COQ8B, SIPA1L1, MIS18A, SLAIN2, LAMTOR1, TDP2, ACOT13, ZNF219,
WDR7, SLC24A1, INTS14, APOLD1, CD27, NQO2, HOPX, NXT2, OPA1, SMIM10, DDX3X, NDRG1, MTA2, PYCR3, SNPH, RFWD3, CERS6, ZFP69B, CIART, MSRB1, DENR, HSD17B12, PCM1, ZBTB10, MAGOHB,
SND1, TRIB1, TNFSF8, GPN3, FAM216A, TFB2M, CNST, PDCD1, LUC7L2, FEM1B, H2AC19, H2AC18, LIF, BTRC, TRMO, ARGLU1, FBXO11, ZNF562, CREM, ZNF548, FLT4, ZNF589, ERAP1, NUDC, PAPOLA,
TNFSF13B, GPR161, NKG7, TARS1, TIMM44, PLCXD2, DYNLT3, ACTR1B, MBOAT7, LYSMD2, FBXL20, YJU2, LPXN, IVNS1ABP, IQGAP2, DDX60L, RUFY1, ZNF793, FGF14, DDX49, COPE, AP2B1, RFXANK, BORCS8, TMEM259,
CENPM, SRPK2, PCNX3, COG3, BTLA, ZNF827, SIPA1L2, PARL, WDR36, CEP76, IL2RG, CAND1, NANS, GTF2H4, TENT4A, TIMM9, KIAA0586, DEFB129, ZFPL1, CDCA5, GRIP1, CXCR3, CTLA4, SLC44A2, KPNA4,
FAM156A, ILF2, CHKB, SOX6, C11orf58, ADPRS, DPYD, TPCN1, DRC10, MDN1, EGR3, WDR25, WARS1, PPP1CB, PHF24, OTUD4, POLR3A, LARP1B, POLR1B, GEMIN2, CAPN10, HDGF, RAB6A, PPP1R15A, GTF2I,
PNRC1, FYN, ERLEC1, ASB3, ARHGEF3, HERC5, ZNF268, TAB2, TIPARP, HSP90AB1, KIAA1586, HNRNPC, SFMBT2, XAF1, NEDD9, TPP1, UBOX5, TRUB2, FASTKD5, COQ4, E2F6, ZC3H4, CBLL1, MSANTD4, TXNL4A,
RBFA, PIP4P1, DCAKD, PABIR3, TNRC6A, RBM15, FADD, NFX1, ATP5MC1, THAP2, IL23A, INKA2, DDX20, ZNF397, BMI1, POLR2K, DSCAML1, CXCR5, LTV1, IMMP2L, STAG1, CFAP36, CCDC86, SRPK1, HPS5,
GTF2H1, SNX17, ING4, EIF2B4, ERI1, TUBD1, RPS6KB1, HSPA9, PALD1, ARHGAP19, ANXA4, AAK1, ADAT2, CNDP2, PLP2, NFKBIA, SLC38A2, BTBD1, STK10, UBAP2L, LTAP1, NUDCD3, VPS13A, NCKAP1L, UTP18,
MBTD1, ANKRD6, MRPL45, DBF4B, UBB, C14orf119, ACIN1, PEMT, BDH1, DHX8, SBDS, SPAG9, SLC39A10, DYNLT4, FANCM, COQ8A, BTBD19, CLUH, TXLNA, ARID5B, SUPT20H, SRSF2, MFSD11, PISD, SBNO1,
PHLDB3, HABP4, CMTM7, UFM1, G3BP1, ZFP36L2, SEC62, RPL15, NKIRAS1, ZNF839, STAU1, CLECL1, SHLD2, GLUD1, TTC27, USP47, EXOSC9, HEATR5B, GPATCH11, PRPSAP2, BICRA, SNX16, PTCH1, MRTFA, LCP2,
HIF1A, ABL2, UQCC4, SH2D3A, TXK, CAMK4, ZNF644, TAP1, PSMB9, ATG4C, ATP1B3, AKT3, GRIPAP1, UBXN11, SLC26A2, SELENOI, AZIN1, ADGRF3, ZC3H6, WRAP73, CLTC, NCKAP1, CCL4L2, RAPH1, BRAF,
ANKRD28, METTL2B, MAML2, MSN, TATDN3, NSL1, NF2, ANXA2R, ZNF410, CDC27, CCL4, MEF2A, SETD5, RETREG1, CDC16, AKR1A1, MTMR2, MARCHF6, DISP1, VAMP4, ARL2, TRIM38, NOL8, CENPP, RAP1A,
ZNF223, SSC5D, DDX10, ADAMTS6, ANKLE2, KMT5C, TRMT2A, RANBP1, UBXN8, NMNAT1, LZIC, IFNGR1, GPR108, CLIC4, ASF1A, ZNF529, NCOR2, PMAIP1, CEP63, ANAPC13, ACBD5, TSHZ3, KDM3A, CCZ1B, SF3B1,
RRAS, PHLDA1, AFF1, SNX33, HDAC6, AP3S2, SMIM11B, SMIM11, PTPN23, GLG1, C21orf91, PCNA, UBE2I, TP53BP1, TNPO1, RHOD, STT3B, RFESD, MPI, HSPA6, ZNF483, MEGF9, MICOS10-NBL1, MICOS10, RORC,
GPR19, WDR91, MGST2, RPL23, PNPT1, EPC1, TMEM260, NOCT, CDCA7L, USP9X, SEL1L, MLLT3, TYW1, RIOK1, CHST3, CAGE1, CARM1, NUP160, MCM3, ERGIC2, BCL2L1, TESPA1, HBP1, SYS1, MYEF2,
DAD1, CTXN2, CHORDC1, SAMD4A, PITPNM1, HSF1, BOP1, THOC1, DYNLRB1, RAB40C, PPIL4, MCUB, YTHDF3, NFAT5, LGALS1, STAP1, ALG13, NXT1, GCSAML, CLP1, MAPK6, LMAN1, CAMTA1, MYNN, MXI1,
MTIF3, ZNF776, TBCK, AIMP1, GOLGA5, OSBP, FOXP1, STK17B, NHLRC2, MB21D2, DCLRE1A, COPS7B, CANT1, WDR37, PLAG1, NOL7, CHCHD7, SLC33A1, JADE1, ATXN2, YLPM1, DARS1, BCAT1, TUFM, SH2B1,
ZNF165, ALKBH2, RPL34, LMBR1, EIF2AK3, ABRAXAS1, SOCS5, LYPLA1, DOCK11, H2BC10, CCDC144A, POLB, TRIM59, SNU13, SNRPA, ACTMAP, SETD1A, TSLIG3A, EFCAB12, CFLAR, PSMA2, MAP3K8, HNRNPH3, LARP1, CSRNP1,
SP4, SMC1B, RIBC2, MEAF6, HOXB8, PIP4P2, GIMAP1-GIMAP5, GIMAP1, MOB1A, CPM, USP33, SSBP1, SORBS3, CALM2, AP3B1, AASDH, PRORP, PPP2R3C, RAB30, PPP1R11, PIGX, CEP19, SFI1, CD48, NRBP1,
IL27RA, MRPL3, STK38, ZNF2, SLC5A3, MRPS6, INO80B, ZNF235, TSC22D2, IL2RB, CCDC61, TNIK, COX16, ZNRF3, SREK1, RGPD2, RGPD1, AEBP2, HSP90AA1, FANCD2, ZNF33A, TMC6, ZNF416, NUBP1, ME3,
FBXO32, WDCP, SPATA32, UNK, TUBA4A, STAT3, FOS, COQ10B, ING2, TBC1D17, CLPTM1L, AKT1S1, PRPF19, ZNF438, NAB2, EP300, ABI1, USP37, CNOT9, TRMT10A, RNASE4, MTTP, ANG, UTP3, TAF1D,
HASPIN, BKGD, S1PR3, APOBR, RAB3IP, ZNF107, PRRT1, PPT2, ENPP2, TLR1, NSUN4, ELMO1, RPF1, PSMB8, OSTF1, NMRK1, EEF1G, INTS12, GSTCD, C19orf53, ZNF764, PPP2R2A, DLX4, FOXJ3, DCAF8,
CCNDBP1, FBXL17, EGR2, ZNF706, MZT1, FNBP4, DUSP18, BORA, EVL, FAM162A, PRKRA, PRDM2, PJVK, PAFAH2, LCLAT1, CCNC, CANX, RWDD2B, HNRNPA3, SIRT2, RASGRP3, NME1-NME2, NME1, NFKBIB, NAMPT,
ZSCAN12, ZNF587, VEZT, MCM6, CCDC30, ZNF736, TMEM59, JARID2, ERFL, PEX11G, MRPL24, CDK12, RAB3GAP1, PRDX1, ALG10B, THAP5, RAB27A, FBXW7, DNAJB9, SYT11, GON4L, CCZ1, PRKAG1, DDX18, COP1,
SLFN13, SERPINB8, METTL9, ZNF823, TINF2, SPATA24, DBI, C2orf76, WDHD1, SOCS4, FDX1, THAP6, RABGAP1L, THRAP3, SESN1, POP5, KRTAP21-3, CEP57L1, GDI2, ZNF547, UTP23, TRAPPC2B, RAB43, PARD6B, ADA,
WDR45, SEC22C, PIK3IP1, NKTR, MXD1, CSNK1G2, CD164, ASF1B, INTS10, FXR1, TCP11L1, RPLP0, SF3B3, SEC14L1, GPR137, CYP51A1, COG4, ANKRD29, TSGA10, GALT, C2orf15, ZDHHC6, VTI1A, IL6ST, CA6,
AKAP11, ZNF446, SCAF11, DUSP28, ATP6V1A, ANKMY1, STK35, USP54, TMEM141, PLA2G12A, FBXO4, UBE2M, UBA2, TRMT44, TARS3, STARD10, CAVIN3, ACOX3, ZNF566, TUBA4B, TTLL5, SUPT16H, NDUFS1, ERG28, EEF1B2,
IP6K1, INTS13, FGFR1OP2, ZNF230, PRDX3, PIP5K1A, NUDT2, KIF24, SETX, PSMG1, CRTAM, MYO1C, HNRNPUL1, ZNF583, ZNF559-ZNF177, ZNF559, LEF1, IL24, PRXL2C, LOC100421372, HSPA14, CDNF, BFSP1, ANXA11, ALDH16A1,
ZC3H14, ZBTB4, SLX1B, SLX1A, POLR2A, PIGL, BOLA2B, BOLA2-SMG1P6, BOLA2, BLVRA, ZNF592, ODF2L, ZAR1L, TRAF3IP3, RNF34, R3HCC1L, PRKACB, BRCA2, FAM222B, ZC3H8, RPS7, GTPBP1, BRWD3, ZCCHC7
